ZNF451 (zinc finger protein 451)
Homo sapiens, ChEA3 tissue library, brain

Content: genes co-expressed with the factor in samples of this tissue

Co-expressed genes (300):
SRSF6, CFAP69, ORC4, CYSLTR1, HTN1, EIF4E, TMEM33, PARP15, DPYSL2, ZNF292, PPP1CB, ARHGAP15, TMEM182, LCLAT1, ASTN2, LDHAL6CP, TCF4, TIGD1, THUMPD1, REV3L, CSNK1A1, KLHL28, NFIA, PHIP, ZNF286A,
RDH16, BAZ2B, MORC4, ZNF518B, POTEC, AP002962.1, RPAP2, ALPK1, HTN3, CHD9, ZNF638, ASB3, TECRL, WDPCP, MRPL42, AKR1B15, LCOR, AGO3, RP11-153M7.3, FAM241A, KCNE4, STMN1, FRK, ZC3H11D, MIPOL1,
GDAP2, PDS5B, TEX35, MCOLN3, MARCKS, EPPIN, ANKRD36BP2, ZNF644, EYS, BLOC1S6, FCRL5, ACSM2A, SFT2D2, ANKRD36C, DELEC1, WTAP, RP11-749H20.3, TMEM212, ETNK1, MAP1B, REXO1L1P, FSIP2, PUS7L, ABCC9, FAM117B,
RND3, BAG4, ATP10B, SPATA6L, AL023806.1, PPIP5K2, PTEN, UBE2W, ZNF562, SCART1, PPP1R12A, PCMTD2, MTPAP, GADL1, DCUN1D1, NXNL2, AC008072.1, HTRA4, TCAF2, TPH2, TRAPPC3L, RO60, UBA6, CLN5, ARF6,
HAPSTR1, TOR1AIP2, SULT1B1, OPHN1, NFIB, CTD-2554C21.2, KYNU, ZMYM2, SUGT1, BIRC6, GALR1, LINC02898, ZNF124, C6orf62, PHC3, PAFAH1B2, CEP350, N4BP2L2, BNIP3L, RP4-635E18.9, UBR2, FNIP1, SMAD9, GNAI3, TMEM45A,
SKIL, ERVW-1, MORF4L1, SLFN12L, FAM171B, ZFX, FRYL, TNRC6B, KPNA5, KLHL24, ZNF460, DCUN1D4, CCDC169, ALG10B, PTBP2, TBC1D8B, KLF8, ANKRD10, ZNF471, XAF1, EFCAB6, CALM2, TBL1XR1, TAOK1, OPRM1,
AEBP2, OGA, CCDC122, FMO5, ARID2, RIMKLB, ZNF286B, C4BPB, PCMTD1, MARCHF6, ZSCAN30, SBNO1, CFAP54, ASB4, EFCAB3, SSBP2, DZIP3, RIF1, RP11-484L7.2, ARID4A, INO80D, SRGAP2C, KANSL1L, MCTP2, MDM4,
ATP9B, BCLAF1, SYNE2, ITGB8, POU5F2, CDC42BPA, RP11-526A4.1, NEDD4, KMT2C, GGNBP1, KLRD1, SHPRH, SRSF10, SRSF3, DPYD, STON2, DDX6, STRN3, GABPB2, PCDHA4, RP1-76C18.1, CASP2, ODF2L, TMEM41B, ATRX,
OCLN, AKAP13, DYNAP, SLC35F1, RFX3, RP11-568K15.1, MAPK1IP1L, PGAP1, NHSL1, DDAH1, CBX5, TLK1, DCLRE1C, SHISA9, TULP4, ARID1B, SLC5A1, SLC22A25, TSC22D2, PPP6R3, TBC1D32, VPS13B, NUDT3, ZNF224, ADAM32,
OLA1P3, SOX4, SNX13, PGGT1B, ARRDC3, UGGT2, RASEF, POGZ, FBXO15, MMS22L, PCM1, TFPI, GPBP1, REL, ARHGAP5, SAR1B, SAR1A, BCL11A, RSPRY1, MYOM3, TP53BP1, CAPZA1, CPN2, RP11-460G11.2, TRPM7,
WNK3, FOXG1, CYSLTR2, H3-3B, SOD2, INTU, MIB1, APOL4, NOPCHAP1, TOB1, DNAJC10, CCDC66, GCSAML, GSG1, PDE6A, DMTF1, HDAC9, DDX5, POC1B, MGA, HELB, JAKMIP2, IQCF3, TTC3, TRIP11,
USP33, ACOT11, XRN1, ALMS1, LRP12, CCDC30, HERC4, IL1RAPL1, ABCA9, SREK1, CEP170, HSD17B2, MYLK3, SRGAP2B, KIR3DX1, CCDC125, RP11-453N18.1, SHC4, ZBTB44, C9orf72, CFLAR, EIF4EP1, SLC6A20, CAPZA2, ZNF518A
